Organism: Homo sapiens
Source: DisGeNET, all sources
Class: Disease or Syndrome

Score below 0.1, mostly text-mined (10):
- CEL (carboxyl ester lipase)
- CTLA4 (cytotoxic T-lymphocyte associated protein 4)
- GABPA (GA binding protein transcription factor subunit alpha)
- GATA6 (GATA binding protein 6)
- NFE2L2 (NFE2 like bZIP transcription factor 2)
- HNF1B (HNF1 homeobox B)
- THY1 (Thy-1 cell surface antigen)
- KEAP1 (kelch like ECH associated protein 1)
- RIPK3 (receptor interacting serine/threonine kinase 3)
- MPRIP (myosin phosphatase Rho interacting protein)

Disease: Atrophy of pancreas
UMLS: C0152014
